Disease: congenital amegakaryocytic thrombocytopenia 2
Species: Danio rerio
Database: Alliance of Genome Resources disease annotations
Description: A thrombocytopenia characterized by thrombocytopenia with progression to pancytopenia, aplastic anemia, and bone marrow failure that has material basis in homozygous mutation in the THPO gene on chromosome 3q27.
Identifier: DOID:0061002
Synonyms: CAMT2
Parent terms: is a congenital amegakaryocytic thrombocytopenia
Evidence codes: IEA electronic annotation

Associated genes (1):
- thpo (thrombopoietin): implicated via orthology, IEA based on THPO (Hsa)
